RPUSD4 (Homo sapiens): relations recorded in curated interaction databases

RPUSD4 interacts with AARS2 (BioGRID) [PMID 32877691, 34079125]; ABHD10 (BioGRID) [PMID 32877691]; ACAD9 (BioGRID) [PMID 32877691]; ACAT1 (BioGRID) [PMID 32877691]; ACOT1 (BioGRID) [PMID 32877691]; ACOT2 (BioGRID) [PMID 32877691]; AFG3L2 (BioGRID) [PMID 32877691]; ALAS1 (BioGRID) [PMID 32877691]; ANGEL2 (BioGRID) [PMID 32877691]; ATAD3A (IntAct) [PMID 22453275]; ATE1 (BioGRID) [PMID 33961781]; ATG16L1 (BioGRID) [PMID 30196744]; ATP5F1B (BioGRID) [PMID 32877691]; ATP5F1D (BioGRID) [PMID 32877691]; ATP5MF-PTCD1 (BioGRID) [PMID 32877691]; ATP5PB (BioGRID) [PMID 32877691]; ATP5PD (BioGRID) [PMID 32877691]; ATP5PF (BioGRID) [PMID 32877691]; ATPAF1 (BioGRID) [PMID 32877691]; BCS1L (BioGRID) [PMID 32877691]; CAMK2A (BioGRID) [PMID 33961781]; CAMK2G (BioGRID) [PMID 33961781]; CCL3 (BioGRID) [PMID 33961781]; CENPV (BioGRID) [PMID 32877691]; CLPX (BioGRID) [PMID 32877691].
RPUSD4 interacts with COX8A (BioGRID) [PMID 34079125]; CS (BioGRID) [PMID 32877691, 34079125]; CYC1 (BioGRID) [PMID 22939629]; DAP3 (BioGRID) [PMID 32877691]; DBT (BioGRID) [PMID 32877691]; DDX28 (IntAct/BioGRID) [PMID 28514442, 32877691, 33961781]; DHX30 (BioGRID) [PMID 32877691]; DLAT (BioGRID) [PMID 32877691]; DLST (BioGRID) [PMID 32877691]; DNAJA3 (BioGRID) [PMID 32877691]; ECHS1 (BioGRID) [PMID 32877691]; EIF2AK2 (BioGRID) [PMID 32877691]; ELAC2 (BioGRID) [PMID 32877691]; ERAL1 (BioGRID) [PMID 32877691]; ETFA (BioGRID) [PMID 32877691]; ETFB (BioGRID) [PMID 32877691]; FAAP100 (BioGRID) [PMID 33961781]; FAM120A (BioGRID) [PMID 33961781]; FASTKD2 (BioGRID) [PMID 27667664, 32877691, 33961781]; FASTKD5 (BioGRID) [PMID 32877691]; FBXW8 (BioGRID) [PMID 31343991]; FHL3 (BioGRID) [PMID 32877691]; FOS (IntAct) [PMID 32814053]; FTL (BioGRID) [PMID 33961781]; GADD45GIP1 (BioGRID) [PMID 32877691].
RPUSD4 interacts with GATM (IntAct) [PMID 32814053]; GLS (BioGRID) [PMID 32877691]; GRPEL1 (BioGRID) [PMID 32877691]; GRSF1 (BioGRID) [PMID 32877691]; GTPBP10 (BioGRID) [PMID 32877691]; GUF1 (BioGRID) [PMID 32877691]; H1-2 (IntAct/BioGRID) [PMID 30021884]; H1-4 (IntAct/BioGRID) [PMID 30021884]; HARS2 (BioGRID) [PMID 32877691, 33961781]; HINFP (BioGRID) [PMID 17577209]; HINT2 (BioGRID) [PMID 32877691]; HNRNPC (BioGRID) [PMID 33961781]; HNRNPDL (BioGRID) [PMID 32877691]; HNRNPL (BioGRID) [PMID 32877691]; HNRNPU (BioGRID) [PMID 33961781]; HNRNPUL2 (BioGRID) [PMID 33961781]; HSD17B10 (BioGRID) [PMID 32877691]; HSDL2 (BioGRID) [PMID 32877691]; HSF1 (IntAct) [PMID 32814053]; HSPA9 (BioGRID) [PMID 32877691]; HSPD1 (BioGRID) [PMID 32877691]; IARS2 (BioGRID) [PMID 32877691]; IGF2BP3 (BioGRID) [PMID 33961781]; IKBIP (BioGRID) [PMID 22939629]; IMMT (BioGRID) [PMID 32877691].
RPUSD4 interacts with KBTBD6 (BioGRID) [PMID 33961781]; KBTBD7 (BioGRID) [PMID 33961781]; KCNE3 (BioGRID) [PMID 33961781]; KCTD5 (BioGRID) [PMID 33961781]; KGD4 (BioGRID) [PMID 32877691]; KLHL22 (BioGRID) [PMID 33961781]; LARS2 (BioGRID) [PMID 32877691]; LETM1 (BioGRID) [PMID 32877691]; LRPPRC (BioGRID) [PMID 32877691]; MALSU1 (BioGRID) [PMID 33961781]; MAP7 (BioGRID) [PMID 33961781]; MCAT (BioGRID) [PMID 33961781]; MDH2 (BioGRID) [PMID 32877691]; METTL15 (BioGRID) [PMID 32877691]; METTL17 (BioGRID) [PMID 32877691]; MGME1 (BioGRID) [PMID 32877691]; MMAB (BioGRID) [PMID 32877691]; MOV10 (BioGRID) [PMID 22658674, 33961781]; MRM3 (BioGRID) [PMID 22939629, 32877691]; MRPL1 (BioGRID) [PMID 32877691]; MRPL11 (BioGRID) [PMID 32877691]; MRPL12 (IntAct/BioGRID) [PMID 28514442, 32877691, 33961781]; MRPL13 (BioGRID) [PMID 32877691]; MRPL15 (BioGRID) [PMID 32877691, 33961781]; MRPL17 (BioGRID) [PMID 32877691].
RPUSD4 interacts with MRPL19 (BioGRID) [PMID 32877691]; MRPL2 (BioGRID) [PMID 32877691]; MRPL20 (BioGRID) [PMID 32877691]; MRPL21 (BioGRID) [PMID 32877691]; MRPL22 (BioGRID) [PMID 32877691]; MRPL23 (BioGRID) [PMID 32877691]; MRPL24 (BioGRID) [PMID 32877691]; MRPL28 (BioGRID) [PMID 32877691]; MRPL3 (BioGRID) [PMID 32877691, 33961781]; MRPL37 (BioGRID) [PMID 32877691]; MRPL38 (BioGRID) [PMID 32877691]; MRPL39 (IntAct/BioGRID) [PMID 28514442, 32877691, 33961781]; MRPL4 (IntAct/BioGRID) [PMID 26186194, 28514442, 32877691, 33961781]; MRPL40 (BioGRID) [PMID 32877691]; MRPL41 (BioGRID) [PMID 32877691]; MRPL42 (BioGRID) [PMID 32877691]; MRPL43 (BioGRID) [PMID 32877691]; MRPL44 (BioGRID) [PMID 32877691]; MRPL45 (BioGRID) [PMID 32877691]; MRPL46 (BioGRID) [PMID 32877691]; MRPL47 (BioGRID) [PMID 32877691]; MRPL48 (BioGRID) [PMID 32877691]; MRPL49 (BioGRID) [PMID 32877691]; MRPL50 (BioGRID) [PMID 32877691]; MRPL51 (BioGRID) [PMID 33961781].
RPUSD4 interacts with MRPL53 (BioGRID) [PMID 32877691]; MRPL55 (BioGRID) [PMID 32877691]; MRPL58 (IntAct/BioGRID) [PMID 20186120, 32877691]; MRPL9 (BioGRID) [PMID 32877691]; MRPS10 (BioGRID) [PMID 32877691]; MRPS12 (BioGRID) [PMID 32877691]; MRPS14 (BioGRID) [PMID 32877691]; MRPS16 (BioGRID) [PMID 32877691]; MRPS17 (BioGRID) [PMID 32877691]; MRPS18A (BioGRID) [PMID 32877691]; MRPS18B (BioGRID) [PMID 32877691]; MRPS18C (BioGRID) [PMID 32877691]; MRPS2 (BioGRID) [PMID 32877691]; MRPS22 (BioGRID) [PMID 32877691]; MRPS23 (BioGRID) [PMID 32877691]; MRPS24 (BioGRID) [PMID 32877691]; MRPS25 (BioGRID) [PMID 32877691]; MRPS26 (BioGRID) [PMID 32877691]; MRPS27 (BioGRID) [PMID 32877691]; MRPS28 (BioGRID) [PMID 32877691]; MRPS30 (BioGRID) [PMID 32877691]; MRPS31 (BioGRID) [PMID 32877691]; MRPS33 (BioGRID) [PMID 32877691]; MRPS34 (BioGRID) [PMID 32877691]; MRPS35 (BioGRID) [PMID 32877691].
RPUSD4 interacts with MRPS5 (BioGRID) [PMID 32877691]; MRPS6 (BioGRID) [PMID 32877691]; MRPS7 (BioGRID) [PMID 32877691]; MRPS9 (BioGRID) [PMID 32877691]; MTERF3 (BioGRID) [PMID 32877691, 33961781]; MTIF2 (BioGRID) [PMID 32877691]; MTNAP1 (BioGRID) [PMID 32877691]; MTRES1 (BioGRID) [PMID 32877691]; MTRFR (BioGRID) [PMID 32877691]; MYC (BioGRID) [PMID 35013218]; MYCN (BioGRID) [PMID 35013218]; NDUFA12 (BioGRID) [PMID 32877691]; NDUFA2 (BioGRID) [PMID 32877691]; NDUFA5 (BioGRID) [PMID 32877691]; NDUFA6 (BioGRID) [PMID 32877691]; NDUFA7 (BioGRID) [PMID 32877691]; NDUFA9 (BioGRID) [PMID 32877691]; NDUFAF2 (BioGRID) [PMID 32877691]; NDUFAF4 (BioGRID) [PMID 32877691]; NDUFS1 (BioGRID) [PMID 32877691]; NDUFS2 (BioGRID) [PMID 32877691]; NDUFS3 (BioGRID) [PMID 32877691]; NDUFS4 (BioGRID) [PMID 32877691]; NDUFS6 (BioGRID) [PMID 32877691]; NDUFS7 (BioGRID) [PMID 32877691].
RPUSD4 interacts with NDUFS8 (BioGRID) [PMID 32877691]; NDUFV1 (BioGRID) [PMID 32877691]; NDUFV2 (BioGRID) [PMID 32877691]; NDUFV3 (BioGRID) [PMID 32877691]; NFS1 (BioGRID) [PMID 32877691]; NGRN (BioGRID) [PMID 27667664, 33961781]; NIPSNAP1 (BioGRID) [PMID 32877691]; NME4 (BioGRID) [PMID 32877691]; NNT (BioGRID) [PMID 32877691]; NOTCH2 (BioGRID) [PMID 33961781]; NUDT19 (BioGRID) [PMID 32877691]; NUP42 (BioGRID) [PMID 33961781]; NXF1 (BioGRID) [PMID 22658674]; OBSL1 (BioGRID) [PMID 31343991]; OGDH (BioGRID) [PMID 32877691]; PAM16 (BioGRID) [PMID 32877691]; PDE12 (BioGRID) [PMID 32877691]; PDHA1 (BioGRID) [PMID 32877691]; PDHB (BioGRID) [PMID 32877691]; PDK3 (BioGRID) [PMID 32877691]; PEX7 (BioGRID) [PMID 33961781]; PHB1 (BioGRID) [PMID 32877691]; PIPSL (BioGRID) [PMID 33961781]; PNMA2 (BioGRID) [PMID 33961781]; PNPT1 (BioGRID) [PMID 32877691].
RPUSD4 interacts with POLRMT (BioGRID) [PMID 32877691]; POTEE (BioGRID) [PMID 32877691]; PPIF (BioGRID) [PMID 32877691]; PRDX3 (BioGRID) [PMID 32877691]; PREPL (BioGRID) [PMID 32877691]; PRKCI (IntAct/BioGRID) [PMID 31980649]; PRKCZ (IntAct/BioGRID) [PMID 31980649]; PRR3 (BioGRID) [PMID 33961781]; PTCD1 (BioGRID) [PMID 33961781]; PTCD3 (BioGRID) [PMID 32877691]; PYCR1 (BioGRID) [PMID 32877691]; PYCR2 (BioGRID) [PMID 32877691]; QRSL1 (BioGRID) [PMID 32877691]; RAB10 (IntAct/BioGRID) [PMID 30021884]; RBM11 (BioGRID) [PMID 32877691]; RBM42 (IntAct/BioGRID) [PMID 28514442]; RBM45 (IntAct/BioGRID) [PMID 26496610]; RBMS2 (BioGRID) [PMID 33961781]; RCC1L (BioGRID) [PMID 27667664, 33961781]; RNH1 (BioGRID) [PMID 33961781]; RPUSD3 (BioGRID) [PMID 33961781]; SHMT2 (BioGRID) [PMID 32877691]; SLIRP (BioGRID) [PMID 32877691]; SRSF3 (BioGRID) [PMID 33961781]; STOML2 (BioGRID) [PMID 32877691].
RPUSD4 interacts with SUCLA2 (BioGRID) [PMID 32877691]; SUPV3L1 (BioGRID) [PMID 32877691]; SYNCRIP (BioGRID) [PMID 22939629]; TACO1 (BioGRID) [PMID 32877691]; THEM4 (BioGRID) [PMID 32877691]; TIMM44 (BioGRID) [PMID 32877691]; TMED4 (BioGRID) [PMID 33961781]; TMED7 (BioGRID) [PMID 33961781]; TRMT10C (BioGRID) [PMID 32877691]; TRMT61B (BioGRID) [PMID 32877691]; TRUB2 (BioGRID) [PMID 32877691, 33961781]; TSFM (BioGRID) [PMID 32877691]; TWNK (BioGRID) [PMID 32877691]; UBR1 (BioGRID) [PMID 33961781]; VARS2 (BioGRID) [PMID 32877691]; VWA8 (BioGRID) [PMID 32877691]; VWCE (IntAct/BioGRID) [PMID 28514442, 33961781]; XRCC1 (IntAct/BioGRID) [PMID 26496610]; YARS2 (BioGRID) [PMID 33961781]; YBX2 (BioGRID) [PMID 33961781]; ZNRD2 (IntAct/BioGRID) [PMID 28514442, 33961781]; ZRANB1 (BioGRID) [PMID 33853758, 35944360].